Organism: Homo sapiens
Source: Harmonizome dataset Pathway Commons Protein-Protein Interactions
Set type: interacting protein
Association: protein-protein associations from low-throughput or high-throughput protein-protein interaction data
Measurement: association by data aggregation

Genes (3):
- APP (amyloid beta precursor protein)
- PSMD4 (proteasome 26S subunit ubiquitin receptor, non-ATPase 4)
- UBC (ubiquitin C)

Gene list: MB
myoglobin. This gene encodes a member of the globin superfamily and is expressed in skeletal and cardiac muscles. The encoded protein is a haemoprotein contributing to intracellular oxygen storage and transcellular facilitated diffusion of oxygen. At least three alternatively spliced transcript variants encoding the same protein have been reported. [provided by RefSeq, Jul 2008] (NCBI Entrez Gene Database, 4151)
Link: http://www.ncbi.nlm.nih.gov/gene/4151
